Disease: otosclerosis 11
Species: Homo sapiens
Database: Alliance of Genome Resources disease annotations
Description: An otosclerosis that is characterized by onset of progressive hearing loss in the second to third decade of life and that has material basis in the locus associated with Forkhead Box L1 gene (FOXL1) on chromosome 16q24.
Identifier: DOID:0060928
Synonyms: OTSC11
Parent terms: is a otosclerosis
Evidence codes: IAGP association of genotype and phenotype

Associated genes (1):
- FOXL1 (forkhead box L1): implicated, IAGP
